microRNA set: GO0031177 phosphopantetheine binding
Species: Mus musculus
Database: miEAA, miRWalk GO mature

microRNAs (1):
mmu-miR-15a-5p
